Set: Spondylo-Ocular Syndrome
Species: Homo sapiens
Database: Harmonizome dataset DisGeNET Gene-Disease Associations
Link: https://www.disgenet.org/browser/0/1/0/C4225412
Set type: disease
Association: gene-disease associations curated from genetic association studies
Measurement: genetic association by data aggregation from genome-wide association and other genetic association studies

Genes (22):
ASPG, CABIN1, CD34, CDH5, DRD2, EGF, FBL, FUS, GLUL, GSTA1, GSTM1, GSTM2, GSTT1, HPSE, MMP9, NSD1, PLG, SERPINC1, SERPINE1, THBD, VEGFA, XYLT2
